leukocyte adhesion deficiency
Homo sapiens, Alliance of Genome Resources disease annotations

A combined T cell and B cell immunodeficiency that is characterized by defects affecting how white blood cells respond and travel to the site of a wound or infection affecting the immune system.

Identifier: DOID:6612
Synonyms: congenital leukocyte adherence deficiency; Leukocyte-Adhesion Deficiency Syndrome; Leukocyte-Adhesion Deficiency Syndromes
Parent terms: is a autosomal recessive disease; is a combined T cell and B cell immunodeficiency; is a leukocyte disease
Child terms with annotated genes: leukocyte adhesion deficiency 1 (2); leukocyte adhesion deficiency 3 (2)
Evidence codes: IAGP association of genotype and phenotype

Associated genes (1):
- ITGB2 (integrin subunit beta 2): implicated, IAGP PMID:14512306; IAGP PMID:21103413; IAGP PMID:20549317; 2 more

Further genes annotated to more specific terms (2):
FERMT3 RASGRP2
